SCN4B
Homo sapiens, Harmonizome dataset Pathway Commons Protein-Protein Interactions

sodium channel, voltage gated, type IV beta subunit. The protein encoded by this gene is one of several sodium channel beta subunits. These subunits interact with voltage-gated alpha subunits to change sodium channel kinetics. The encoded transmembrane protein forms interchain disulfide bonds with SCN2A. Defects in this gene are a cause of long QT syndrome type 10 (LQT10). Three protein-coding and one non-coding transcript variant have been found for this gene.[provided by RefSeq, Mar 2009] (NCBI Entrez Gene Database, 6330)

Link: http://www.ncbi.nlm.nih.gov/gene/6330
Set type: interacting protein
Association: protein-protein associations from low-throughput or high-throughput protein-protein interaction data
Measurement: association by data aggregation

Genes (1):
SCN2A
